Organism: Xenopus tropicalis
Source: Gene Ontology annotations
Aspect: molecular function
Evidence codes: IBA biological aspect of ancestor; IEA electronic annotation; ISS sequence or structural similarity

Genes annotated directly (2):
- mdk (midkine): enables, ISS
- ndnf (neuron-derived neurotrophic factor): enables, ISS; IBA

Genes annotated directly: enables, IEA (10):
- lipi (lipase, member I)
- thbs3 (thrombospondin 3)
- lrpap1 (LDL receptor related protein associated protein 1)
- vegfa (vascular endothelial growth factor A)
- ptn (pleiotrophin)
- app (amyloid beta precursor protein)
- aplp1 (amyloid beta precursor like protein 1)
- vegfb (vascular endothelial growth factor B)
- aplp2 (amyloid beta (A4) precursor-like protein 2)
- lpl (lipoprotein lipase)

Genes annotated directly: enables, IBA (21):
- impg2 (interphotoreceptor matrix proteoglycan 2)
- ccn6 (cellular communication network factor 6)
- ecm2.2 (extracellular matrix protein 2, female organ and adipocyte specific, gene 2)
- ecm2 (extracellular matrix protein 2, female organ and adipocyte specific, gene 1)
- ccn1l (cellular communication network factor 1 like)
- eva1c (eva-1 homolog C)
- ndnfl2 (neuron derived neurotrophic factor like 2)
- slit2 (slit guidance ligand 2)
- slit1 (slit guidance ligand 1)
- ccn4 (cellular communication network factor 4)
- ccn5 (cellular communication network factor 5)
- nell1 (neural EGFL like 1)
- ccn3 (cellular communication network factor 3)
- ccn2 (cellular communication network factor 2)
- slit3 (slit guidance ligand 3)
- LOC100495411
- nell2 (neural EGFL like 2)
- ctgfl (connective tissue growth factor-like)
- ccn1 (cellular communication network factor 1)
- prelp (proline/arginine-rich end leucine-rich repeat protein)
- smoc1 (SPARC related modular calcium binding 1)

GO term: heparin binding
Binding to heparin, a member of a group of glycosaminoglycans found mainly as an intracellular component of mast cells and which consist predominantly of alternating alpha-(1->4)-linked D-galactose and N-acetyl-D-glucosamine-6-sulfate residues.
Identifier: GO:0008201
Parent terms: is a glycosaminoglycan binding; is a sulfur compound binding
